# hsa-miR-34a

Organism: Homo sapiens
Source: miRecords validated targets

Validated targets (22):
- AXIN2 (axin 2): PMID 19336450
- AXL (AXL receptor tyrosine kinase): PMID 21317930
- BCL2 (BCL2 apoptosis regulator): PMID 17656095, 18803879, 18834855, 20433755
- CCND1 (cyclin D1): PMID 18834855
- CD44 (CD44 molecule (IN blood group)): PMID 21240262
- CDK6 (cyclin dependent kinase 6): PMID 18834855
- DLL1 (delta like canonical Notch ligand 1): PMID 14697198
- E2F3 (E2F transcription factor 3): PMID 17297439, 18834855
- EPHA5 (EPH receptor A5): PMID 22079638
- HMGA2 (high mobility group AT-hook 2): PMID 18803879
- JAG1 (jagged canonical Notch ligand 1): PMID 20351093
- MAP2K1 (mitogen-activated protein kinase kinase 1): PMID 20299489
- MET (MET proto-oncogene, receptor tyrosine kinase): PMID 19773441
- MYB (MYB proto-oncogene, transcription factor): PMID 19584398
- MYC (MYC proto-oncogene, bHLH transcription factor): PMID 20212154
- MYCN (MYCN proto-oncogene, bHLH transcription factor): PMID 18504438
- Notch-1: PMID 19773441
- NOTCH1 (notch receptor 1): PMID 14697198, 18803879, 20351093
- NOTCH2 (notch receptor 2): PMID 19773441
- SIRT1 (sirtuin 1): PMID 18755897
- VEGFA (vascular endothelial growth factor A): PMID 18320040
- WNT1 (Wnt family member 1): PMID 19398721
